# hereditary spastic paraplegia 18A

Organism: Xenopus tropicalis
Source: Alliance of Genome Resources disease annotations
Evidence codes: IEA electronic annotation

A hereditary spastic paraplegia 18 that has material basis in heterozygous mutation in the ERLIN2 gene on chromosome 8p11.

Associated genes (1):
- erlin2 (ER lipid raft associated 2): implicated via orthology, IEA based on ERLIN2 (Hsa)

Identifier: DOID:0070640
Synonyms: autosomal dominant spastic paraplegia 18; autosomal dominant spastic paraplegia 18A; spastic paraplegia 18A; SPG18A
Parent terms: is a autosomal dominant disease; is a hereditary spastic paraplegia 18
